GO term: phospholipase D activator activity
Species: Macaca mulatta
Database: Gene Ontology annotations
Description: Binds to and increases the activity of the enzyme phospholipase D.
Identifier: GO:1990583
Parent terms: is a phospholipase activator activity
Aspect: molecular function
Evidence codes: IEA electronic annotation

Genes annotated directly (1):
- ARL1 (ADP ribosylation factor like GTPase 1): enables, IEA
